Organism: Canis lupus familiaris
Source: Gene Ontology annotations
Aspect: biological process
Evidence codes: IEA electronic annotation

Genes annotated directly (1):
- TGFBR3 (transforming growth factor beta receptor 3): involved in, IEA

GO term: negative regulation of extracellular matrix assembly
Any process that stops, prevents or reduces the frequency, rate or extent of extracellular matrix assembly.
Identifier: GO:1901202
Synonyms: down regulation of extracellular matrix assembly; down-regulation of extracellular matrix assembly; downregulation of extracellular matrix assembly
Parent terms: is a regulation of extracellular matrix assembly; is a negative regulation of extracellular matrix organization
Regulates: negatively regulates extracellular matrix assembly
